# PMC12486367-Supplementary_Data2.pdf-446-ZNF709_ZNF709

Organism: Homo sapiens
Source: Harmonizome dataset Rummagene Transcription Factor Associations 2026
Set type: transcription factor
Association: gene-transcription factor associations from automated text-mining of biomedical literature
Measurement: association by text-mining

Genes (60):
DOK4, UBXN1, RRP15, STK36, RAD23A, TESC, WDR44, SMTN, CYGB, NLN, ST6GALNAC2, PTPRA, RABEP1, SMIM29, ATP10A, ANKRD13C, ATRAID, RAB11B, ASCC1, MCOLN3, ZNF835, GTPBP2, FCN3, TCAIM, RABAC1,
LAGE3, SCCPDH, FPGT, TSPYL5, IDUA, PSME2, NUBP1, TBX21, NUDT9, ZNF544, FLRT3, APEX2, NAA50, TTC17, CAB39L, LPIN3, DCDC2, MIA2, CCDC125, SCARB2, MFGE8, GNA13, BOC, XAF1, ZBTB35,
TERF2, BUD23, CLIP4, ZBTB5, ADH1C, KIF13A, UBE2G1, FAM168B, TLN1, TXNRD3

Study: PMC12486367
